Gene set: GTEx Liver 20-29 vs 50-59
Species: Homo sapiens
Database: Harmonizome dataset GTEx Tissue-Specific Aging Signatures
Description: aging signature described by "GTEx [Tissue] [Background Age] vs [Sample Age]" (Genotype Tissue Expression)
Set type: tissue sample
Association: gene-tissue sample associations by differential expression of gene across tissue samples
Measurement: gene expression by RNA-seq

Increased expression (250):
SLC25A30 ZIC1 SFRP5 TRIQK FBXL8 LINC01370 PID1 KBTBD6 SHTN1 SLC25A18 MCMDC2 C7 IPO5P1 DDB2 SLC5A1 KNDC1 AKAP7 LRCOL1 MTHFD2L SLC25A33 BICDL1 TBC1D2B PNKD CSTA SIM2
SAMD5 ZIC4 BORCS7 GOLGA8M NOS1AP HTATIP2 FKBP1B RABEPK COL5A3 HSF4 ARMC12 TDRD15 LINC01702 PEX6 HPS5 LINC00482 DCN PKD1L3 BCDIN3D-AS1 MEGF9 ACOT6 CYP4F29P MANEAL LINC00896 PDE4DIP
SLC67A1 ESRRG MS4A4E MOGAT3 RRM2B EFNA2 ARHGEF26 ADAMTSL5 TAT-AS1 TGFBR2 TMEM100 LINC00869 DNAH5 SLC67A1-AS FHIT RGPD1 PLCH2 KCNB1 LINC01554 CELF6 CAB39L LINC02037 TMEM263 UNC119 RPS27L
SYT17 PHF8 LINC00299 PXDC1 BEST4 LEAP2 FMO2 HFE SULT1B1 SEC14L5 IP6K3 NTN1 CLDN11 SCNN1A GPR37 HAL DGCR5 PPP2R1B MANEA GAS6 FLVCR2 FAM157C IGFBP5 HERC2P2 ZC3H13
CCDC125 METAP1D DDTL ZDHHC11B SCN7A LINC01320 NUMBL BEAN1-AS1 PPARA CRIP3 PPM1L ACCS DNASE2 LNX2 RSRP1 COG3 LINC02197 FEM1B IGIP RANBP17 PPP1R12B KCNJ16 TDRD10 SETD7 ABLIM3
NRXN2 PSD TBCK AS3MT MAPT CFAP70 POU6F2-AS1 LINC00870 CYP8B1 RPH3AL PGC SLC14A1 TPRG1 NUDT16L2P PHKB ADGRA3 LINC00847 ZNF22-AS1 CCDC13 CLDN7 UBA6-DT LINC01595 FNTB BAIAP2 LINC00659
CCDC158 DNA2 BTNL9 NEIL2 ADGRG7 RIPOR3 SATB2 ZNF605 ZC3H12B SMUG1P1 GPX2 BEAN1 LPIN1 IL20RA NUP50-DT ARMH1 ZBTB25 TAT ZDHHC23 VPS50 ABCC11 RASGEF1B ADRA1D ARSF COLEC10
AHCYP2 ABRACL ATL2 ZBTB3 IGFBP6 ELMOD2 EPB41 SCOC SESN1 BHLHE22 CPT1B PIK3C2G ATG4C LIPF RASSF7 ABHD3 RBMXP2 TSHZ2 LDAH ALOX12P2 PIGK WDR5B ZDHHC11 TBX15 CCN5
TOR1AIP2 SPATA6 PRELP MRPL1 PAPSS2 ANO5 SLC22A3 ERCC6L2-AS1 EPOR SYT9 ODAD3 TRAM2 ERBIN EVL NAT2 EWSAT1 DNALI1 USP27X-DT NCAM1 ASB8 EDA2R EPDR1 ARHGEF4 PDCD7 ARID4A
PHYHD1 NBR2 EFHC1 OSBPL1A NRBP2 EIF2AK4 MFSD2A NUBPL CGGBP1 EXOC3L4 SYNE2 PABPC1L NNAT TSPAN1 ANKS4B F8 TRMT1L AQP1 AP5M1 UGT1A6 SYBU ERICH6B PKHD1L1 PGA5 NEK9

Decreased expression (250):
BMERB1 CACNA1H TFPI2 ZFAND2A RELT PEG10 FGF2 PNP RAI14 PCDH17 DLGAP1-AS2 TSPYL2 SYNJ2 PITPNC1 PTPRE RFLNB CLTCL1 MAP4K4 CD226 GPRC5A SGPP2 FTH1P8 EHD1 MICA CHD7
FIGNL2 HYAL1 SERPINB9P1 CRABP2 SVIL MAMLD1 ARID3A LINC00641 ZNF469 COL15A1 CDC42EP2 LYPD3 CBARP ANO7 TGFBI LIF SKIL NMB DUSP5 MYO1G CD83 BMP2 RSPH4A CMIP SMG1P3
ADGRG3 SPHK1 CYTOR GEMIN4 TLNRD1 H3-3B TMEM88 RUBCNL ADAMTS9-AS1 SSH1 MB21D2 ATP2A3 TNPO2 ELK3 KITLG ADAMTS5 FAM124A MAPRE2 FAM43A FOSL1 ARID3B TNFRSF13C GJA1 GPR4 HPRT1
ZSWIM6 MYRF HAS3 PDE3A EOGT SLC20A1 MSC SAT1 CCL3 FTH1P2 PROB1 PRSS12 SUMO2 SNHG29 RNF126 SNAPC1 STAT5A OGFRL1 EFHD2 FBL RRN3P3 ERMN LRP4 ANKLE2 ERCC1
FTH1 SYNM NOL4L FTH1P20 PLAU PHYHIP PKD1P6 FJX1 MET FUS PLCD4 CHST2 EPB41L4A-AS1 ZNF385A PDPN FADS1 ITGA5 CREM ITGAX INE1 SMAGP ANKRD53 SMOX TNFRSF6B MIR18A
FHL3 TM4SF1 SOX17 NPIPB12 DCLK1 PRECSIT RRAD SERPINB9 ROBO3 SNRNP200 CLIP1 MEDAG NPIPB11 LRP8 INO80B ZNF335 TLE4 OASL CAPN15 IL1B BATF3 S1PR1 HLA-K GLUD1P3 USP51
NLRP3 SMAD3 FOXP1 GFPT2 BNAT1 IFT122 ARHGAP23 CENPV WNT5A HSPB1 PLXNA2 TGIF1 SLC2A5 FANCE FLNB NFKBID RABGEF1 YBX1P10 FOXK1 PHTF1 DHRS9 UBASH3B MDFI GADD45G SACS
FEM1A FTH1P7 HMCN2 ITGB3 PITX3 RPL10P16 LAMA4 PSPC1 WNT4 BEX1 MARCHF3 ABTB3 PARL PITX1-AS1 TMEM158 TTLL13 NIBAN3 GLUL RASGRF2 RGMA PAPSS1 SH2D2A BTG3 RIPOR1 SGMS2
GTF3C2 HBEGF MED10 CD93 FNBP1 FST SMURF2 DVL3 ROBO4 TTLL4 PPP2R3A MCAM HGS PTGER3 POSTN SLC39A6 MCM7 AKR1C1 OSBPL6 HIF1A SOX4 CD7 PLAUR TEX10 CBLB
TCIRG1 PODXL2 IRF4 P2RX1 KDM5C MINK1 PLEKHO1 TANC2 GUCA1B PTPN22 ZSWIM4 ACSL4 LRFN1 DNAJC18 SNAI1 ABCG1 GPR18 NT5C TRAPPC2B PPM1J MAPRE1 DGKH HS3ST3A1 MYBPC3 PRDM4
